Gene list: gucy2c
Organism: Homo sapiens
Source: Harmonizome dataset GeneRIF Biological Term Annotations
Set type: biological term
Association: gene-biological term associations from literature-supported statements describing functions of genes
Measurement: association by literature curation
guanylate cyclase 2C.  (NCBI Entrez Gene Database, 2984)

Genes (7):
GREB1 AKT1 TMCO5A GUCY2C TGIF1 TOB1 PTPRN
